Organism: Pseudomonas aeruginosa PAO1
Source: Gene Ontology annotations
Aspect: biological process
Evidence codes: IDA direct assay; IEA electronic annotation

Genes annotated directly (1):
- algL (alginate lyase): involved in, IDA PMID:8370530; IEA

GO term: alginic acid catabolic process
The chemical reactions and pathways resulting in the breakdown of alginic acid, a hydrophilic polysaccharide occurring in, for example, the cell walls of brown algae (brown seaweeds).
Identifier: GO:0042122
Synonyms: alginate catabolic process; alginate catabolism; alginic acid breakdown; alginic acid catabolism; alginic acid degradation
Parent terms: is a polysaccharide catabolic process; is a carboxylic acid catabolic process
